GO term: exodeoxyribonuclease VII complex
Species: Dictyostelium discoideum
Database: Gene Ontology annotations
Description: An enzyme complex that catalyzes exonucleolytic cleavage in either 5' to 3' or 3' to 5' direction to yield nucleoside 5'-phosphates; it prefers single-stranded DNA.
Identifier: GO:0009318
Parent terms: is a intracellular protein-containing complex; is a catalytic complex
Aspect: cellular component
Evidence codes: IEA electronic annotation

Genes annotated directly (1):
- DDB_G0269988 (hypothetical protein): part of, IEA
